Organism: Homo sapiens
Source: Gene Ontology annotations
Aspect: cellular component
Evidence codes: IBA biological aspect of ancestor; IDA direct assay; IEA electronic annotation

Genes annotated directly (3):
- ATP1A4 (ATPase Na+/K+ transporting subunit alpha 4): located in, IDA (part of retinal rod cell) PMID:26373354
- PEX6 (peroxisomal biogenesis factor 6): located in, IDA PMID:26593283; IEA
- USH1G (USH1 protein network component sans): is active in, IBA | located in, IDA PMID:31637240

Genes annotated directly: located in, IEA (5):
- RP1 (RP1 axonemal microtubule associated)
- SDCCAG8 (SHH signaling and ciliogenesis regulator SDCCAG8)
- CFAP410 (cilia and flagella associated protein 410)
- IFT52 (intraflagellar transport 52)
- MYO7A (myosin VIIA)

Further genes annotated to more specific terms (122):
ABCA4, ANK3, ARL3, ARR3, BBS4, BSG, CACNA1F, CCDC66, CDHR1, CEP250, CEP290, CERKL, CETN1, CETN2, CETN3, CIB2, CNGA1, CNGA3, CNGB1, CNGB3, CRB1, DHRS3, EYS, FAM161A, GNA11,
GNAQ, GNAT1, GNAT2, GNAT3, GNB1, GNB5, GNGT1, GRK1, GRK4, GRK7, GUCA1A, GUCA1B, GUCA1C, GUCY2D, GUCY2F, HNF1A, IFT122, IFT140, IFT20, IFT57, IMPG1, INHA, IQCB1, KIAA1549, KIFAP3,
LCA5, LYAR, MAGI2, MAK, MAP1A, MAP1B, MERTK, MYO3B, MYRIP, NAPEPLD, NPHP1, NPHP4, NXNL1, OCRL, OPN1LW, OPN1MW, OPN1MW2, OPN1MW3, OPN1SW, OPN3, OPN4, OPN5, PCARE, PCDH15, PCDHB13,
PCDHB15, PDC, PDE6A, PDE6B, PDE6C, PDE6D, PDE6G, PDE6H, PHLPP2, PIP4K2A, PPEF2, PRCD, PROM1, PRPH2, PTGS1, RAB27A, RAB37, RCVRN, RD3, RGS9, RGS9BP, RHO, ROM1, RP1L1, RPGR,
RPGRIP1, RPGRIP1L, SAG, SAXO6, SEPTIN2, SHANK2, SLC24A1, SLC24A2, SLC24A4, SPATA7, SPTBN5, STX3, TBCC, TOPORS, TSGA10IP, TTC8, TULP1, USH1C, USH2A, VCAN, WDR19, WHRN

GO term: photoreceptor cell cilium
A specialised 9+0 non-motile cilium found in photoreceptor cells. A ciliary transition zone called 'photoreceptor connecting cilium' links the photoreceptor outer segment to the inner segment.
Identifier: GO:0097733
Synonyms: photoreceptor cilium
Parent terms: is a neuron projection; is a 9+0 non-motile cilium
Child terms with annotated genes: photoreceptor outer segment (104); photoreceptor connecting cilium (42)
